Organism: Homo sapiens
Source: TransmiR v3, literature

Activated microRNAs (7):
- hsa-mir-106a: CNE-2;5-8 F, ChIP; PMID 32627648
- hsa-mir-130a: HEK-293, ChIP, Luciferase reporter assay; PMID 29099271
- hsa-mir-140: feedback loop; HEK-293T, ChIP; PMID 21872590, 22064487, 30392800
- hsa-mir-223: AC16, ChIP; PMID 35229259
- hsa-mir-506: EC9706;HEK-23T, ChIP, Luciferase reporter assay; PMID 30401982
- hsa-mir-574: PMID 23626837
- hsa-mir-675: PMID 23727861

Repressed microRNAs (3):
- hsa-mir-203a: EC9706, ChIP, Luciferase reporter assay; PMID 31600529
- hsa-mir-29a: PMID 24467486
- hsa-mir-96: HEK-293T, ChIP, Luciferase reporter assay; PMID 37717559

Transcription factor: SOX9 (SRY-box transcription factor 9)
